Gene set: COR-L88
Species: Homo sapiens
Database: Harmonizome dataset Sanger Dependency Map Cancer Cell Line Proteomics
Description: cell line derived from Small Cell Lung Carcinoma Metastasis (Cell Model Passports, SIDM00506)
Link: https://cellmodelpassports.sanger.ac.uk/passports/SIDM00506
Set type: cell line
Association: gene-cell line associations by differential expression of genes across cell lines
Measurement: protein expression by mass spectrometry

Higher abundance (98):
ACSF3 ACTA2 ACYP1 AHNAK2 ALYREF ARID1A ASH2L ASRGL1 BROX BSDC1 C1orf122 C5orf22 C8orf82 C9orf78 CAP1 CASZ1 CDYL CHMP1A CHMP1B CHRAC1 CHTF8 CMIP DAXX DDI2 DFFA
DPY30 EFHD2 ENY2 EPB41 FUS GLRX5 GPT2 HMGB3 HMGN2 HNRNPK INPPL1 KHDRBS1 LOC100507393 LRRC47 LZIC MEAF6 MED10 MED18 MEN1 MYCBP NEDD8 NFYC NIPBL NOVA1 NUDT14
PAIP1 PAK4 PARK7 PEX1 PGD PHACTR4 PHPT1 PITHD1 POLR2I PPDPF PPIE PPT1 PRKRA RAD21 RBM19 RCC2 REEP4 RING1 SAP30 SIN3A SLC9D1 SMARCE1 SMC1A SNIP1 SNX15
SPIN1 SRM SUPT4H1 TARDBP TBCB TBL1XR1 TPD52 TRIT1 TUBB2B TUBB4B TXLNA UBL7 USP5 VPS37C VTN WBP11 WDR17 WFIKKN2 XYLT1 ZMAT4 ZNF292 ZNF384 ZNF706

Lower abundance (100):
ACAA1, ACOX1, ALDH18A1, ALG1, AP2M1, ARHGAP21, ARHGEF12, ARL8A, ASMTL, B2M, BNIP1, BST2, CCDC51, CCNB2, CD81, CDC23, CEBPZ, CEL, CERS2, CLPX, CYP51A1, DDX10, DDX21, DDX54, DNTT,
DOCK7, EMC1, FAM114A2, GEMIN5, GHRH, GLIPR2, GLTP, GLUD1, GNG12, GPAA1, GPATCH4, GSTO1, HCCS, HM13, HSD17B4, LGALSL, LMO4, LYPLAL1, MORC3, MTMR11, MYBBP1A, MYH9, NAT10, NAT14, NOL6,
NPHS1, NSUN5, P3H1, PHAX, PIP4K2B, PLSCR3, PNMA5, POLDIP2, POLR1A, PPAN, PPIB, PPIC, PPL, PRR14, PSMB9, PTCD3, RAB18, RAB25, RALB, RBMS1, RHOC, RPL18, RPL27, RPL6, RPL7A,
RRBP1, RRP9, RSL24D1, SAR1A, SCO2, SLC25A1, SNAP23, SNORA49, STT3B, TBL2, TCF4, TCOF1, TEX264, TMED2, TMEM165, TMEM209, TMX2, UIMC1, VAMP8, VDAC1, WDR55, XYLT2, YBEY, YME1L1, ZNF593
